# GOBP_PERISTALSIS

Organism: Homo sapiens
Source: MSigDB 2026.2.Hs, GO biological process

peristalsis

Members (6):
- TRPA1 (transient receptor potential cation channel subfamily A member 1)
- GDNF (glial cell derived neurotrophic factor)
- DCANP1 (dendritic cell associated nuclear protein 1)
- NEUROG1 (neurogenin 1)
- TIFAB (TIFA inhibitor)
- DRD2 (dopamine receptor D2)

Exact source: GO:0030432
